ZNF428 (zinc finger protein 428)
Homo sapiens, ChEA3 tissue library, brain

Content: genes co-expressed with the factor in samples of this tissue

Co-expressed genes (300):
RPS21, RPL11, RPL36, RPL22, CTB-63M22.1, RPS13, RPS26, RPL24, RPL38, RPL32, RP11-621K7.1, RPL28, AC010970.2, RPL13, AC006386.1, AC012005.1, RPL37A, FAU, AC018738.2, ANP32B, RPS20, RPL10A, NACA, RP11-864N7.2, RPS17,
FAM110A, RPL35, RPL17, RP11-36C20.1, NACA4P, COX7C, RPS28, RPL12, HINT1, RPLP0P2, RPL31, RPL35A, AC090498.1, RPL17-C18orf32, RPL13A, RPS8, RPS23, AC016739.2, RP11-452G18.2, TMA7, RPL14, ZNF90, RPL27A, SNRPF, RPS2,
H3-3A, RPL18, RPLP2, LRRC75A, RPSA, RPS16, RPS12, RPL37, RPL27, RPL6, RANBP1, PCBP2, RPS7, METRN, RP11-618I10.3, RP11-290O12.1, AC007967.4, IGLV3-26, RP11-812E19.12, KRTAP23-1, MTND5P34, RP11-499P1.1, TRBV22OR9-2, UBE2V1P12, RP1-202I21.3,
CTD-2358C21.2, CSTP2, GU182357.6, RP11-143N13.4, FTLP18, KRTAP9-11P, USP9YP17, LARP1BP3, S100A7P3, AC009892.5, IGKV1OR2-11, IGKV1OR2-9, RP11-153F5.2, AC007967.2, IGLV3-7, RP11-467L19.6, CTC-457E21.7, RP11-428G5.4, RP1-81D8.6, IGHV3-54, RP11-700E23.3, RP3-406C18.1, RP5-1193P9.2, DUSP21, RP11-31A23.1,
RP1-249C1.1, PRR20FP, LL22NC03-48A11.14, RP11-564C4.4, IGHV1-12, BNIP3P2, RP11-575N15.1, RP11-182J1.11, XGY1, UBE2V1P4, CH17-60O17.4, RP11-539E17.3, IGKV1-32, CDY8P, DASS-397D15.5, CDY2B, RP11-417P24.1, AC009237.4, RBM22P7, IGKV1-22, IGKV2D-36, RP11-744J10.2, IGKV2-4, ELOCP35, AC005626.3,
RP11-510N19.3, RP11-576N17.6, IGHVII-15-1, ELOCP13, AP000350.8, IGKV3-31, AC006070.12, KRTAP9-10P, TSPY18P, TSPY19P, IGHV3-50, ZYXP1, IGHV1-68, RP1-232L24.5, PLCE1P1, LL22NC03-24A12.8, IGLVI-68, MTND3P24, GU182338.2, RP11-134N8.2, GU182357.5, RP11-100N3.2, IGKV3-25, RP4-655L22.5, IGHV1-14,
RP11-408E5.8, AC074033.1, RP11-370P15.1, RP5-1014O16.9, AC009121.1, RAB9AP1, RAB9AP3, IGLJ6, RP1-20N18.4, IGHV3-65, IGHV1OR16-4, IGHVIII-76-1, TRAPPC2P5, CH17-60O17.6, LL22NC03-23C6.12, IGKV3D-34, TSPY21P, AC015818.6, CTD-3216D2.4, RP11-413N13.1, CDY12P, CDY13P, SPRR2C, RP5-1021I20.7, IGHVII-62-1,
TSPY16P, RP11-434J24.3, RP11-651H2.1, RP11-776A13.4, RPL7AP13, RP11-366N18.5, PPBPP1, KRT18P53, RP11-380N8.6, RP13-77O11.12, RP11-564H18.1, CT47A6, ELOCP12, ELOCP6, RP11-395E19.5, RP1-43O17.2, CTD-2526L21.2, RPL18AP17, IGLV3-30, IGKV1D-32, IGHD2OR15-2A, IGHD2OR15-2B, IGHJ1P, GU182360.3, AC005042.1,
AC006499.9, AC008622.1, AC010518.2, AC011380.1, AC012363.1, AC016734.1, AC022210.1, AC026449.1, AC055866.1, AC063956.1, AC063956.2, AC069499.1, AC073130.2, AC098784.1, AC104581.1, AC105009.1, AL135842.1, AL138751.1, AL158839.1, AL162426.1, AL356135.1, AP001888.1, CH17-184J24.5, CR759815.1, CR847794.1,
CT476828.15, CT476828.7, CT476828.8, GU182339.12, GU182339.6, GU182343.5, GU182347.12, GU182352.6, GU182354.3, GU182354.5, GU182358.3, IGHD1-1, IGHD1-14, IGHD1-20, IGHD1-26, IGHD1-7, IGHD1OR15-1A, IGHD1OR15-1B, IGHD2-15, IGHD2-2, IGHD2-21, IGHD2-8, IGHD3-16, IGHD3-22, IGHD3-3,
IGHD3-9, IGHD4-11, IGHD4-17, IGHD4-23, IGHD4-4, IGHD4OR15-4A, IGHD4OR15-4B, IGHD5-12, IGHD5-18, IGHD5-24, IGHD5-5, IGHD5OR15-5A, IGHD5OR15-5B, IGHD6-13, IGHD6-19, IGHD6-25, IGHD6-6, IGHD7-27, IGHVIII-22-2, MICG, NMTRS-TGA3-1, RP1-66C13.2, RP11-145M9.2, RP11-157B13.10, RP11-324E6.8,
RP11-467N20.8, RP4-655C5.7, RP6-166C19.18, RP6-166C19.23, TEX28P1, TEX28P2, TRBD1, TRDD1, TRDD2, TRDD3, USP9YP24, VN1R105P, WI2-1043J20.1, XXBAC-BCX105G6.11, ZNF736P12Y, GU182353.5, GU182355.5, IGKV3D-31, DNAJC19P3, RP11-529A4.10, RP11-1437A8.2, CH17-184J24.3, CH17-184J24.4, CH17-220P3.1, CH17-220P3.2
